Organism: Danio rerio
Source: Gene Ontology annotations
Aspect: biological process
Evidence codes: IBA biological aspect of ancestor; ISS sequence or structural similarity

Genes annotated directly (3):
- cep76 (centrosomal protein 76): involved in, ISS; IBA
- spice1: involved in, IBA
- stil (STIL centriolar assembly protein): involved in, ISS

Further genes annotated to more specific terms (5):
- kat2b (lysine acetyltransferase 2B)
- plk4 (polo-like kinase 4 (Drosophila))
- ppp1r35 (protein phosphatase 1, regulatory subunit 35)
- sass6 (SAS-6 centriolar assembly protein)
- saxo6 (stabilizer of axonemal microtubules 6)

GO term: regulation of centriole replication
Any process that modulates the frequency, rate or extent of the formation of a daughter centriole of an existing centriole.
Identifier: GO:0046599
Parent terms: is a regulation of centrosome duplication; is a regulation of organelle assembly
Regulates: regulates centriole replication
Child terms with annotated genes: negative regulation of centriole replication (2); positive regulation of centriole replication (4)
